Disease: spastic paraplegia 72b, autosomal recessive
Species: Homo sapiens
Database: GenCC gene-disease validity submissions
Identifier: MONDO:0957958

Genes (1):
- REEP2 (receptor accessory protein 2): limited (autosomal recessive, PanelApp Australia) PMID:24388663 PMID:28491902
